Gene set: Urine-derived Stem Cell Urine Human
Species: Homo sapiens
Database: Enrichr library CellMarker 2024
Set type: marker genes of a cell type
Resource: http://bio-bigdata.hrbmu.edu.cn/CellMarker/

Genes (11):
- CD24 (CD24 molecule)
- CD34 (CD34 molecule)
- CD44 (CD44 molecule (IN blood group))
- ITGB1 (integrin subunit beta 1)
- KIT (KIT proto-oncogene, receptor tyrosine kinase)
- MCAM (melanoma cell adhesion molecule)
- NT5E (5'-nucleotidase ecto)
- PECAM1 (platelet and endothelial cell adhesion molecule 1)
- PROM1 (prominin 1)
- PTPRC (protein tyrosine phosphatase receptor type C)
- THY1 (Thy-1 cell surface antigen)
